Gene set: Parapsoriasis
Species: Homo sapiens
Database: Enrichr library Rare Diseases AutoRIF ARCHS4 Predictions
Set type: genes associated with a disease
Resource: https://amp.pharm.mssm.edu/geneshot/

Genes (200):
NCF1C, STAT6, STX11, LILRB3, ITGAM, UNC93B1, ADGRE2, CTSZ, HCK, IRF1, RPS6KA1, PIK3R5, SASH3, IKZF1, ZC3H12A, APOBR, CYBA, MYO9B, FERMT3, LGALS9, TYROBP, CYTH1, TNFRSF14, CSF1R, HLA-E,
GRK2, RASAL3, DPEP2, PLEKHO2, LILRA6, DOCK2, LAPTM5, MYD88, LRRC25, PPM1M, EFHD2, TNFRSF1B, AOAH, TAP1, NCF2, IRF9, PIK3AP1, ALOX5, IL4R, HLA-A, LITAF, CD53, TYMP, GBP2, LCP1,
UNC13D, RELT, ADA2, SECTM1, WIPF1, EVI2B, NPL, GPSM3, RAPGEF1, TFEB, SIGLEC1, MGAT1, RAC2, NFKB1, MPEG1, VSIR, AKNA, SIGLEC9, TBXAS1, NLRC5, MYO1F, NOD2, TYK2, EHD1, OGFR,
PARVG, ARRB2, LILRB4, PARP10, HCLS1, ARHGAP9, NADK, RNF19B, GMIP, LILRB1, GNAI2, SMAP2, RELB, ANXA11, ARHGAP27, DEF6, IRF5, IL17RA, PSD4, ARAP1, NFAM1, FGD2, MOB3A, SH3BP1, DOK3,
CSK, LCP2, TRIM25, ARHGAP25, RHOG, EHBP1L1, CCR1, FGR, NFKB2, CSF2RB, CDC42SE1, MAN2B1, HLA-DRB1, PSTPIP1, LILRB2, ITGAX, TRAF1, TCIRG1, LSP1, FCGR2B, AP5B1, PPP1R18, COTL1, ADGRE5, VASP,
SUN2, IL10RA, ARHGEF1, PLCB2, ELL, TNIP1, KLF13, LYN, VAV1, RASSF5, CTSS, HLA-B, FMNL1, ARPC1B, MX2, PLEKHO1, GRK6, HLA-C, RIN3, SBNO2, DOCK8, BCL3, TMEM127, STK40, MYO1G,
RUNX3, NBEAL2, CCR5, SHKBP1, TLR8, PIK3CD, NCKAP1L, PTAFR, DENND1C, EMILIN2, IFI30, WAS, ADAM8, THEMIS2, NINJ1, GRN, PILRA, STXBP2, SQOR, CCDC88B, CD48, PRKCD, TGFB1, PTPN6, ARHGAP4,
PARP12, SYK, ELF4, TLR2, SLC43A2, C3AR1, ARHGAP45, CYTH4, FCGRT, SELPLG, ARHGAP30, SPI1, HK3, SLC15A3, TNFAIP2, CORO1A, C5AR1, SIPA1, APBB1IP, NCF4, NCF1B, OSCAR, ADCY7, NCF1, CD4
